cellular response to oxidative stress (GO:0034599)
Drosophila melanogaster, FlyEnrichr library GO Biological Process 2018

Set type: genes annotated to a Gene Ontology biological process

Genes (30):
- Atg1 (Autophagy-related 1)
- Atg18b (Autophagy-related 18b)
- Atg9 (Autophagy-related 9)
- bsk (basket)
- CG12896 (uncharacterized protein)
- CG13473 (uncharacterized protein)
- CG7970 (uncharacterized protein)
- foxo (forkhead box, sub-group O)
- GLaz (Glial Lazarillo)
- Grx1 (Glutaredoxin 1)
- Grx1t (Glutaredoxin 1, testis-specific)
- Idh (Isocitrate dehydrogenase)
- MsrA (Methionine sulfoxide reductase A)
- MTF-1 (Metal response element-binding Transcription Factor-1)
- Ogg1 (8-oxoguanine DNA glycosylase)
- p38a (p38a MAP kinase)
- p38b (p38b MAP kinase)
- Prx5 (Peroxiredoxin 5)
- Prx6a (Peroxiredoxin 6a)
- Prx6b (Peroxiredoxin 6b)
- Prx6c (Peroxiredoxin 6c)
- puc (puckered)
- rl (rolled)
- SelR (Selenoprotein R)
- sesB (stress-sensitive B)
- Sirup (Starvation-upregulated protein)
- Srx (Sulfiredoxin)
- TotA (Turandot A)
- TotX (Turandot X)
- TotZ (Turandot Z)
